PMC9918458-41419 2023 5603 MOESM12 ESM.xlsx-S10-Supplementary Table S10 210 DEGs Defining The Core Of The E2F7 Transcriptional Program E2F7
Homo sapiens, Enrichr library Rummagene transcription factors

Study: PMC9918458
Set type: gene sets mined from supplementary tables of open-access papers
Resource: https://rummagene.com/

Genes (49):
IRF7, MNDA, E2F2, ADAM15, PDE4DIP, CBX5, PAN2, DCLRE1A, EXO1, ATL3, PRDM10, TCP11L2, WEE1, ATF7IP, PYHIN1, PSMA1, DRAP1, RPS6KA1, TPM3, TRIM44, QSER1, PDE3A, CLCF1, MCM10, PGAP2,
ORC1, TMEM200B, UNG, GABPB2, CAND1, UCK2, PMVK, DDB2, ZNF384, HIF1AN, ANKRD13A, E2F8, UBL3, NID1, RIC8B, FEN1, YME1L1, INTS7, PARP1, E2F7, POLD3, TIMELESS, SINHCAF, TUBA1B
